Organism: Homo sapiens
Source: ChEA3 tissue library, heart
Content: genes co-expressed with the factor in samples of this tissue

Co-expressed genes (300):
PSMC4, C8orf33, ABCF2, ASCC2, VPS16, GOSR2, ACTR1A, NRBP1, TBC1D22B, PTPRA, EIF3I, RRP36, RTF2, NELFCD, TMEM234, UROD, TRPC4AP, INTS14, RMC1, FARSA, TIMM10B, HARS1, MBD1, NOP2, EIPR1,
AAR2, IMP4, SHB, TBC1D13, GRB2, MTHFSD, PSMB7, FTSJ3, CMTR1, NAT9, GORASP2, ARFIP2, HMGXB3, VPS26B, DCPS, COG4, PTTG1IP, DMAP1, NOP16, ATG16L1, DHDDS, SMYD5, POLR1C, MANBAL, SEC24C,
ZNF777, SZRD1, STRADA, SEC13, PRPF4, PPIL2, DYNLT1, KAT5, CAPZB, RTEL1, KCTD10, ERAL1, CSTF2, HDAC8, POLL, NOL6, RMDN3, TRMT2A, COPE, PIAS3, PMM1, EBNA1BP2, PSME3, ATXN10, TRIP4,
AAMP, USP20, GLRX3, ARF1, UBTF, PAF1, CDV3, ACTR5, FNTB, WDR25, SNX17, IPPK, TOP3B, TMEM222, PRPF6, ALKBH3, FBXL12, CTNNBL1, KLHL2, GMPPA, ZDHHC16, DRG2, ZFPL1, SF3B2, TFPT,
AUP1, GPS1, TGFBRAP1, TFIP11, MON1A, YJU2, TSPAN17, BAP1, AKAP8, LZTR1, PARN, TFG, CHST10, GART, TTC31, DDX47, IFT27, DPH7, COPS6, PPP4C, TM9SF4, BBS4, PEX10, PTPN23, ZFYVE21,
PSMD6, JMJD4, SNAPC4, SNX12, PIGO, TMBIM6, STK11IP, LAMTOR2, BSDC1, INTS9, ZFAND2B, RTCB, MED29, AIRIM, ZNF346, OSGEP, RHOC, CDK5RAP1, CCDC22, PSMA1, GPR108, PPP6R2, KCTD5, MTCH2, RECQL5,
RFXANK, PPAN, PPP1R21, RIC8A, PPP1R8, BLVRA, SCFD2, CANT1, PRKRIP1, DDOST, PSMD13, DDX51, GORASP1, LRRC41, ANAPC5, EFTUD2, FAM32A, KATNB1, CTR9, VASP, DHX16, GSS, ZNF18, M6PR, POLDIP3,
ERCC3, AREL1, MTA2, ARPC5L, EIF4H, GPX4, TCEA2, B4GALT3, TMEM39B, TBC1D10B, GET3, CC2D1B, NOP10, MMS19, BCCIP, NSUN2, SPIN2B, DDRGK1, SGSM3, NADK, SSR2, HECTD3, MED24, DOLK, ELAC2,
DDX24, LRRC27, INO80B, PPRC1, COASY, PLRG1, SNRPD2, RHOA, TOE1, LMAN2, AATF, NCOA5, TATDN2, WDR4, TUBGCP2, GPAT4, RUSF1, STX4, PES1, PAK1IP1, NPHP4, PEF1, GUK1, NUP188, RNF31,
ATP13A1, PRMT2, RAB5B, PSMD2, DHX37, ATAD3A, SF3B6, SCAMP3, TRIM21, MARCHF5, FAM50A, NOC4L, KLHDC4, CREB3, SCAMP2, RASA3, PISD, ZNF212, PQBP1, CCDC167, B4GALT7, WDR46, SAMM50, VAC14, B4GALT2,
SMG8, ZNF446, TJAP1, POLR2C, VPS25, RABGEF1, TMED1, TSR1, ACP2, CCAR2, ELP3, RHBDD2, PRMT1, YIPF1, PPOX, TBP, TPD52L2, TBC1D10A, COP1, SUPT5H, INPPL1, FBXO7, CXXC1, SUFU, C1QBP,
TADA3, PSMB5, ERI3, EDC3, RPN1, ARPC1A, PIGS, ERGIC3, UBA1, UTP25, HPS1, CLK2, CBFB, ACY1, DPH2, ZNF202, NFRKB, STARD3NL, NDOR1, OTUD5, ARMC6, AP2A2, XPNPEP1, BUD31, ZDHHC7

Transcription factor: TRAFD1 (TRAF-type zinc finger domain containing 1)
